polyamine oxidase activity
Drosophila melanogaster, Gene Ontology annotations

Catalysis of the oxidative degradation or interconversion of polyamines.

Identifier: GO:0046592
Parent terms: is a oxidoreductase activity, acting on the CH-NH group of donors, oxygen as acceptor
Child terms with annotated genes: spermine oxidase activity (1); N(1)-acetylpolyamine oxidase activity (1)
Aspect: molecular function
Evidence codes: IBA biological aspect of ancestor

Genes annotated directly: enables, IBA (6):
- CG8032 (uncharacterized protein)
- CG5653 (uncharacterized protein)
- CG10561 (uncharacterized protein)
- CG7460 (uncharacterized protein)
- CG7737 (uncharacterized protein)
- CG6034 (uncharacterized protein)
